Gene set: mmu-miR-675-3p
Species: Mus musculus
Database: Enrichr library miRTarBase 2017
Set type: experimentally supported targets of a microRNA
Resource: http://mirtarbase.mbc.nctu.edu.tw/

Genes (21):
- Lrrc40 (leucine rich repeat containing 40)
- Sema5b (sema domain, seven thrombospondin repeats (type 1 and type 1-like), transmembrane domain (TM) and short cytoplasmic domain, (semaphorin) 5B)
- Zc3h12a (zinc finger CCCH type containing 12A)
- Rab9b (RAB9B, member RAS oncogene family)
- Myo1e (myosin IE)
- Atosb (atos homolog B)
- Wnt7a (WNT family member 7A)
- Flrt1 (fibronectin leucine rich transmembrane protein 1)
- Ccdc127 (coiled-coil domain containing 127)
- Zfp46 (zinc finger protein 46)
- Prr11 (proline rich 11)
- Il18r1 (interleukin 18 receptor 1)
- Pstpip2 (proline-serine-threonine phosphatase-interacting protein 2)
- Tmco1 (transmembrane and coiled-coil domains 1)
- Sema5a (sema domain, seven thrombospondin repeats (type 1 and type 1-like), transmembrane domain (TM) and short cytoplasmic domain, (semaphorin) 5A)
- Ell2 (elongation factor for RNA polymerase II 2)
- Slc15a5 (solute carrier family 15, member 5)
- Slc6a6 (solute carrier family 6 (neurotransmitter transporter, taurine), member 6)
- Slamf1 (signaling lymphocytic activation molecule family member 1)
- P4ha3 (procollagen-proline, 2-oxoglutarate 4-dioxygenase (proline 4-hydroxylase), alpha polypeptide III)
- Vdr (vitamin D (1,25-dihydroxyvitamin D3) receptor)
